Relations of Homo sapiens THOP1 in curated interaction databases, through Pathway Commons

THOP1 interacts with ABCE1 (BioGRID) [PMID 35831314]; ADSS2 (BioGRID) [PMID 22863883]; AGR2 (BioGRID) [PMID 30575818]; AGTR1 (HPRD) [PMID 15376229]; ALDH9A1 (BioGRID) [PMID 35831314]; ANXA6 (BioGRID) [PMID 22863883]; CALM1 (IntAct/BioGRID) [PMID 19614740]; CALM2 (IntAct/BioGRID) [PMID 19614740]; CALM3 (IntAct/BioGRID) [PMID 19614740]; CBX3 (BioGRID) [PMID 22863883]; CHMP2A (BioGRID) [PMID 35831314]; CHRAC1 (BioGRID) [PMID 22863883]; CUL3 (BioGRID) [PMID 35563538]; DCK (BioGRID) [PMID 22863883]; DDX1 (BioGRID) [PMID 35831314]; DDX17 (BioGRID) [PMID 35831314]; DDX6 (BioGRID) [PMID 35831314]; DEFB118 (BioGRID) [PMID 33961781]; DIS3L (BioGRID) [PMID 24981860]; EGFR (BioGRID) [PMID 24797263]; EIF4E2 (BioGRID) [PMID 24981860]; EPN2 (IntAct/BioGRID) [PMID 32296183]; EXOSC1 (BioGRID) [PMID 24981860]; EXOSC10 (BioGRID) [PMID 24981860]; EXOSC2 (BioGRID) [PMID 24981860].
THOP1 interacts with EXOSC3 (IntAct/BioGRID) [PMID 24981860]; EXOSC4 (BioGRID) [PMID 24981860]; EXOSC5 (BioGRID) [PMID 24981860]; EXOSC6 (BioGRID) [PMID 24981860]; EXOSC7 (BioGRID) [PMID 24981860]; EXOSC8 (BioGRID) [PMID 24981860]; EXOSC9 (BioGRID) [PMID 24981860]; FDPS (BioGRID) [PMID 35831314]; GIGYF2 (BioGRID) [PMID 24981860]; HDAC4 (BioGRID) [PMID 27684187]; HDGF (BioGRID) [PMID 35831314]; HNRNPL (BioGRID) [PMID 28611215]; HSPD1 (IntAct/BioGRID) [PMID 22863883, 30021884]; HSPE1 (BioGRID) [PMID 22863883]; IDE (BioGRID) [PMID 26344197, 35831314]; IDH1 (BioGRID) [PMID 22863883]; IKBKE (IntAct) [PMID 17353931]; LINC01554 (BioGRID) [PMID 30809309]; LRRK2 (IntAct) [PMID 31046837]; MAPKAPK3 (BioGRID) [PMID 35831314]; MPHOSPH6 (BIND/IntAct/BioGRID/HPRD) [PMID 15231747, 24981860]; MTREX (BioGRID) [PMID 24981860]; MYG1 (BioGRID) [PMID 22863883]; NME1 (BioGRID) [PMID 22863883]; NTRK1 (BioGRID) [PMID 25921289].
THOP1 interacts with OPTN (IntAct/BioGRID) [PMID 31723608, 32814053]; OXCT1 (BioGRID) [PMID 22863883]; PALS2 (BioGRID/HPRD) [PMID 15231747]; PAPLN (IntAct/BioGRID) [PMID 28514442, 33961781]; PGD (BioGRID) [PMID 22863883]; PIH1D1 (BioGRID) [PMID 28515276]; PITRM1 (BioGRID) [PMID 35831314]; PLS3 (BioGRID) [PMID 22863883]; PMVK (BioGRID) [PMID 35831314]; PPM1G (BioGRID) [PMID 22939629]; PPP2CA (BioGRID) [PMID 35831314]; PRKACA (HPRD) [PMID 10969067]; PRKCD (BioGRID) [PMID 35831314]; PRKN (BioGRID) [PMID 35509820]; PRRC2C (BioGRID) [PMID 35831314]; PSMG2 (BioGRID) [PMID 22939629]; PTMS (BioGRID) [PMID 22863883]; PTP4A1 (BioGRID) [PMID 28675297]; PYGB (BioGRID) [PMID 35831314]; RBBP7 (BioGRID) [PMID 22863883]; SORD (BioGRID) [PMID 22863883]; SSU72 (BioGRID) [PMID 22939629]; STK11 (IntAct/BioGRID) [PMID 25640309]; SYNE1 (BioGRID) [PMID 26344197]; SYNE2 (BioGRID) [PMID 26344197].
THOP1 interacts with TALDO1 (BioGRID) [PMID 22863883]; TIMM9 (BioGRID) [PMID 22939629]; TOLLIP (BioGRID) [PMID 33545068]; TRAF2 (BioGRID) [PMID 25416956]; TRIM33 (BioGRID) [PMID 36261009]; TRIM67 (BioGRID) [PMID 36215168]; TTC3 (IntAct) [PMID 35914814]; TTC39C (BioGRID) [PMID 22939629]; TXNRD1 (BioGRID) [PMID 26344197, 35831314]; UAP1 (BioGRID) [PMID 22939629]; UBE2H (BioGRID) [PMID 22939629]; UNG (BioGRID) [PMID 22939629]; VAV2 (BioGRID) [PMID 22939629]; WARS1 (BioGRID) [PMID 35831314]; WDR1 (BioGRID) [PMID 22863883]; XAGE2 (BioGRID) [PMID 33961781]; XYLB (BioGRID) [PMID 22939629]; ZDHHC5 (IntAct) [PMID 31402609].